Organism: Homo sapiens
Source: Enrichr library TargetScan microRNA 2017
Set type: predicted targets of a microRNA
Resource: http://www.targetscan.org/

Genes (1272):
A1CF, AAK1, AARS1, AASDHPPT, ABCA5, ABCC1, ABCC2, ABCC5, ABCC6, ABCF2, ABHD2, ABITRAM, ABL1, ABL2, ABLIM1, ABTB3, ACADL, ACADM, ACOT13, ACOX1, ACTR1A, ACVR2B, ADAM19, ADARB1, ADARB2,
ADCK2, ADCY9, ADCYAP1, ADD1, ADD2, ADI1, ADNP2, ADRA2A, AFF2, AGBL4, AGFG1, AHNAK2, AKAP19, ALOX15B, AMACR, AMIGO2, AMOTL2, AMPD3, ANGPTL7, ANKRD16, ANKRD17, ANKRD30B, ANKRD33B, ANKRD44, ANKRD52,
ANO5, AP1M1, AP2B1, AP3B1, AP5S1, APBB2, APBB3, APOL6, APOOL, APP, APPBP2, APPL1, AQP10, AQP2, ARFGEF2, ARHGAP19, ARHGAP21, ARHGAP35, ARID1B, ARID4A, ARID5B, ARK2C, ARK2N, ARL17A, ARL6IP5,
ARMC1, ARMH4, ARPP19, ARRDC3, ARRDC4, ASB1, ASCC1, ASCC3, ASPH, ASRGL1, ASTN1, ASTN2, ATP2B3, ATP5MC3, ATP6AP1, ATP6V0A2, ATP6V0D2, ATP6V1B2, ATP7B, ATP8B1, ATP8B2, ATPAF1, ATRNL1, ATXN1, ATXN3,
AUTS2, B3GALNT1, B4GALT5, BAG5, BAZ2B, BCL2, BCLAF1, BFAR, BICD1, BIK, BIN1, BLOC1S2, BMERB1, BNC1, BNC2, BNIP2, BNIP3L, BPTF, BRCA2, BRD3, BRD4, BRSK2, BSCL2, BTBD3, BTBD9,
BTG1, BTG3, C10orf88, C11orf52, C15orf61, C17orf100, C17orf75, C1orf50, C1QTNF7, C2CD4B, C5, C5orf15, C8orf33, C8orf34, C9orf40, CACNB4, CACUL1, CACYBP, CADPS2, CALM1, CAMK2G, CAPZA1, CAPZB, CASD1, CASK,
CAVIN2, CBFA2T2, CBLN1, CBX5, CCDC117, CCDC120, CCDC14, CCDC141, CCDC28A, CCDC6, CCDC71, CCL22, CCND1, CCNF, CCR7, CCSAP, CD300E, CD300LG, CD3G, CD47, CD8A, CD99L2, CDC27, CDC34, CDC42,
CDH13, CDH6, CDHR3, CDK12, CDK20, CDK2AP1, CDKL3, CDKN2D, CDNF, CEACAM6, CECR2, CELF1, CELF5, CENPB, CENPF, CENPL, CEP104, CEP120, CEP85L, CFAP184, CFAP206, CFAP97, CHAF1B, CHD1, CHERP,
CHMP1B, CHRNA4, CIBAR2, CISD2, CIT, CITED2, CLASP2, CLCN4, CLDN1, CLDN3, CLIC2, CLN8, CLYBL, CMIP, CNKSR2, CNNM3, CNOT6L, CNTNAP2, COA7, COL19A1, COL1A1, COL4A4, COL6A1, COLGALT2, COMMD2,
COTL1, CPE, CPPED1, CRBN, CREB1, CREB3L4, CREBRF, CREBZF, CRH, CRKL, CSAG1, CSF3, CSRNP2, CT45A2, CT45A5, CTCF, CTLA4, CTSL, CTTNBP2, CUX2, CWC25, CXXC5, CYB5R3, CYP26B1, DACT3,
DCAF17, DCAF4L1, DCBLD2, DCK, DCTN4, DCUN1D5, DCX, DDA1, DDHD1, DDX17, DDX21, DDX6, DEFB127, DEK, DELE1, DENND6A, DFFB, DGKB, DICER1, DIRAS2, DIXDC1, DLL1, DLL3, DNAAF9, DNAJA4,
DNAJC10, DNAJC15, DNAJC25, DNAJC27, DNAJC3, DNAJC7, DNER, DNMT3B, DOCK4, DPM1, DPY19L1, DPY19L3, DRAM1, DRD1, DSEL, DSG2, DSG3, DSTYK, DTD1, DTNA, DTWD2, DUSP3, DUT, DUXA, DYRK1A,
DZIP1, E2F3, EDEM3, EEF1A1, EEF1A2, EFNA5, EGF, EGR1, EID3, EIF5A, EIF5AL1, ELAVL1, ELMOD2, EMC8, EN1, ENO4, EPG5, EPHB1, EPHB4, EPPK1, EPRS1, ERAP1, ERG28, ERICH3, ERO1A,
ERO1B, ERP27, ESCO2, ESR1, EXOC5, EXOSC8, EYS, F11R, FAF2, FAM110B, FAM120A, FAM131B, FAM199X, FAM204A, FAM91A1, FANCG, FARP1, FAXDC2, FBRSL1, FBXO25, FBXO28, FBXO30, FBXW7, FGD1, FGD6,
FGF12, FGF2, FGFR4, FHIP2A, FILIP1L, FKBP5, FLOT2, FOS, FOXD2, FOXG1, FOXH1, FOXO3, FRAT1, FRMD4A, FRMD4B, FRS2, FSTL5, FUCA2, FUT4, FXN, FYRD1, FZD2, FZD3, FZD6, GAB3,
GABRA4, GAD1, GADD45G, GALNT13, GALNT2, GALNT4, GALR1, GARRE1, GAS7, GCC2, GCFC2, GCH1, GCNT1, GCNT2, GDNF, GFM2, GFPT1, GGA1, GGPS1, GHR, GID4, GIPC2, GIT2, GJB3, GLG1,
GLOD4, GLRA2, GLRB, GLS, GLTP, GLUL, GMEB2, GNA12, GNA13, GNAI3, GNL1, GNL3L, GOLGA7, GOPC, GORAB, GPCPD1, GPD1L, GPHRA, GPHRB, GPM6B, GPR12, GPR132, GPR180, GPR26, GPR65,
GPR88, GPRASP3, GRAMD4, GREB1, GREM1, GRHL2, GRK6, GRM8, GRSF1, GSK3B, GTF2H1, GTF3C4, GTPBP1, GTPBP2, GTPBP8, GUCY2C, GXYLT1, GZF1, H2AX, H2BC18, HAPLN1, HAPLN3, HCFC1, HCN2, HDAC2,
HDAC4, HES1, HES5, HIGD1A, HIPK2, HLCS, HLF, HMGB1, HMGB2, HNF4G, HNRNPA0, HNRNPA3, HNRNPDL, HNRNPK, HNRNPUL1, HOOK1, HOXA13, HOXB4, HOXC8, HOXD8, HPGD, HSD3B1, HSPA13, HSPG2, HUS1,
HYAL1, HYCC1, HYCC2, IBTK, ICA1L, ICE1, ICMT, ID1, IDH2, IDS, IFI44L, IFNAR1, IGF2BP1, IGSF11, IGSF6, IKZF1, IL15, IL17D, IL17RD, IL1RAP, IL38, IL6R, ILDR2, INSL6, INSM1,
INTS3, IPPK, IQSEC3, IRAG1, IRX2, ITPRIPL2, JAG1, JAM3, JCAD, JMY, JRK, KANK1, KANK2, KATNAL1, KBTBD13, KBTBD6, KBTBD8, KCNC1, KCNJ12, KCNJ18, KCNJ2, KCNJ5-AS1, KCNS2, KCTD10, KCTD18,
KDELR1, KDM5A, KDM6A, KDM6B, KHSRP, KIAA1191, KIAA1210, KIAA1217, KIAA1328, KIDINS220, KIF5B, KIF6, KITLG, KLF16, KLF17, KLF2, KLF3, KLF5, KLF6, KLHDC1, KLHDC9, KLHL20, KLHL23, KLHL24, KLHL6,
KLRF1, KLRG1, KRAS, KRTAP25-1, KRTAP4-11, L2HGDH, L3MBTL3, LACTB2, LAMP2, LARP1B, LARP4, LARP4B, LARP6, LCLAT1, LCOR, LCP2, LDB2, LDLRAP1, LEF1, LEKR1, LIFR, LIMD2, LIMS1, LIN28B, LIN7C,
LIN9, LINC03040, LIPA, LITAF, LLGL1, LMAN1, LMO3, LNX1, LPCAT2, LRATD1, LRCH1, LRIG1, LRP1, LRP2BP, LRPAP1, LRRC3, LRRC32, LRRC8A, LRRC8E, LRRTM2, LSM5, LYRM7, LZTS1, LZTS2, MAB21L2,
MACC1, MACF1, MACROD2, MACROH2A2, MAFG, MAGEB6, MAGEH1, MAGI2, MAGOHB, MAN1A1, MANEA, MAP10, MAP3K1, MAP3K2, MAP4K4, MAP7D2, MAP9, MAPK14, MAPK1IP1L, MARCHF1, MARK4, MAT1A, MAU2, MAX, MBNL3,
MBOAT1, MBP, MCM2, MCM9, MCOLN1, MDFIC, MDGA2, MECP2, MED12L, MED13, MED9, MEGF9, MEST, MFSD8, MGA, MGAT4B, MGRN1, MIB1, MICAL3, MICU1, MINAR1, MINDY2, MIR1915HG, MIS18A, MKNK1,
MKRN1, MLF2, MLX, MMAB, MMP16, MMP3, MOB1B, MOB3B, MON1B, MORF4L1, MPEG1, MPRIP, MPZL1, MRAP2, MRFAP1, MRO, MRPL2, MRTFB, MSI2, MSR1, MTA1, MTMR9, MTPAP, MTR, MTRNR2L4,
MTURN, MTUS2, MTX3, MXD3, MYCBP, MYCBP2, MYCT1, MYEF2, MYLIP, NAAA, NACC2, NALCN, NALF1, NAP1L4, NAP1L5, NATD1, NAV1, NBPF3, NBR1, NCMAP, NCOA4, NCS1, NDST1, NDUFC2, NEBL,
NEK6, NETO2, NEXMIF, NFE2L1, NFIX, NFYA, NHLRC3, NIPA2, NLGN1, NLN, NME3, NMNAT3, NOLC1, NPAS3, NPL, NPNT, NPTX2, NR2C2, NR3C2, NRARP, NRAS, NREP, NRK, NRXN1, NSL1,
NSMCE3, NT5C2, NTAQ1, NTNG2, NUBP1, NUFIP2, NUMBL, NUP155, NXN, NXT2, NYAP2, OAF, OCLN, ODF2L, OGDH, OGT, OLIG2, ONECUT2, OPN3, OPRL1, OR2C3, ORC4, ORMDL1, OS9, OSBPL2,
OTOR, OTUD4, OTULINL, PABIR2, PAF1, PAFAH1B1, PALD1, PAN3, PARD3B, PARM1, PAX2, PBX4, PCBP2, PCDH11X, PCDH15, PCDH17, PCDH19, PCDH7, PCDHA9, PCDHB9, PCGF3, PCGF5, PCP4L1, PCSK6, PCYT1B,
PDE11A, PDE4A, PDGFB, PDIK1L, PDK1, PDK3, PDLIM4, PDLIM5, PDPK1, PDZD2, PENK, PER3, PEX13, PFDN4, PGM2, PGM2L1, PGM3, PHC3, PHF20L1, PHF24, PHLDA1, PHLPP2, PI4K2A, PIAS4, PIK3C2B,
PIK3R1, PIP5K1C, PISD, PITPNB, PITRM1, PITX3, PIWIL3, PKNOX1, PKNOX2, PLAA, PLAGL1, PLCH2, PLEKHA1, PLEKHM3, PLG, PLXNA2, PMEPA1, PNN, PNPLA4, POC1B-GALNT4, POM121, POMT2, PPARA, PPIF, PPM1A,
PPME1, PPP1CC, PPP1R12B, PPP1R3B, PPP1R9A, PPP2R5C, PRDM15, PRDM16, PRDM2, PRELP, PREX1, PRH2, PRKCQ, PRKX, PRLHR, PRMT2IP, PRMT6, PRND, PRPSAP2, PRR14L, PRR23B, PRTFDC1, PRUNE2, PSD2, PSMB2,
PTEN, PTGDR, PTGFR, PTGR2, PTK7, PTPN11, PTPRD, PTPRJ, PTPRK, PUM2, PURA, PURG, QNG1, QRSL1, RAB11FIP1, RAB12, RAB22A, RAB27B, RAB30, RAB31, RAB3B, RAB41, RAB8B, RABGEF1, RABL2A,
RABL2B, RAD21, RADX, RALB, RALGAPA2, RAPH1, RASA3, RASGRF2, RASSF2, RASSF5, RASSF8, RBAK, RBFA, RBM20, RBM33, RBMS2, RC3H1, RCAN2, RCBTB1, RCC2, RCCD1, REEP1, REPS2, RER1, REST,
RET, RFESD, RFWD3, RGMB, RGPD5, RGPD6, RGPD8, RGS12, RGS21, RGS5, RHBDF1, RHBDL3, RHOXF2, RHOXF2B, RIMKLB, RINL, RIPPLY3, RLIM, RMND5A, RMP64, RND2, RND3, RNF13, RNF141, RNF144A,
RNF166, RNF182, RNF222, RNF32, RNMT, ROBO1, RPGR, RPL22L1, RPL31, RPRD1B, RPRD2, RPRM, RPS9, RRP15, RRP1B, RTL10, RTL9, RUNX2, RYK, S1PR3, SAFB, SAMD12, SAR1A, SARM1, SASS6,
SBNO1, SCD5, SCML1, SCML4, SCRT1, SDC4, SDE2, SDR16C5, SDR42E1, SEC14L3, SEC14L5, SEC22A, SEC22B, SEC22C, SEC61A2, SEC63, SEL1L, SEMA4D, SEMA5A, SEPSECS, SEPTIN11, SEPTIN14, SERINC5, SERP1, SERPINB9,
SERTAD2, SERTAD4, SETD2, SF3B5, SH3GLB1, SH3RF1, SHANK2, SHISA3, SHISAL1, SHMT1, SHPK, SIM2, SIRAL2, SIRT5, SLC16A10, SLC16A14, SLC17A1, SLC17A5, SLC22A23, SLC24A2, SLC25A18, SLC25A24, SLC25A32, SLC25A53, SLC26A4,
SLC26A5, SLC2A13, SLC35D3, SLC35E2A, SLC35F3, SLC37A3, SLC39A6, SLC39A9, SLC44A5, SLC4A10, SLC5A12, SLC6A12, SLC7A14, SLC7A2, SLC8A1, SLC8A3, SLC9A6, SLC9D1, SLFN11, SLTM, SMAD4, SMAD7, SMARCA5, SMC2, SMCO3,
SMCR8, SMIM15, SMPX, SMYD4, SNAP29, SNRNP48, SNX18, SNX20, SNX24, SNX30, SOCS2, SOCS3, SOCS6, SORCS3, SOST, SOWAHA, SOX11, SOX7, SP3, SP8, SPAG9, SPART, SPAST, SPIDR, SPIN1,
SPMIP5, SPOPL, SPPL3, SPRED1, SPRED3, SPRY2, SPRYD7, SPSB4, SPTSSA, SRGAP1, SRGAP3, SRPK2, SRSF10, SRSF12, SSH1, SSH2, SSX7, ST3GAL2, ST6GAL1, ST8SIA2, ST8SIA3, STAU2, STC1, STK35, STN1,
STRIP2, STRN, STX11, STX16, STX5, STXBP5, SUB1, SUDS3, SUPT16H, SYBU, SYNCRIP, SYNPR, SYT15, SYT2, SYT7, TACC1, TAF11, TAFA4, TANC2, TATDN2, TBC1D20, TBC1D3, TBC1D3B, TBC1D3C, TBC1D3F,
TBC1D3G, TBC1D3H, TBL1XR1, TC2N, TCEAL1, TCEAL7, TCF4, TCF7L2, TCL1B, TEAD1, TECPR2, TENT2, TENT5C, TET1, TEX30, TFAM, TFB2M, TGDS, THBS4, THSD4, THSD7A, TLCD4, TLL1, TMCC1, TMED5,
TMEM132B, TMEM145, TMEM150A, TMEM169, TMEM220, TMEM231, TMEM33, TMEM47, TMEM64, TMEM70, TMEM88, TMPRSS2, TNFAIP2, TNFRSF10D, TNKS, TNKS2, TNPO1, TNPO2, TNRC6B, TNRC6C, TOR1A, TOR1AIP2, TP63, TPBG, TPM1,
TPPP, TRAF3, TRAM2, TRAPPC10, TRDMT1, TRDN, TRHDE, TRIM58, TRIM6, TRIO, TRMT5, TRPS1, TRPV6, TSC1, TSPAN5, TTC19, TTC39C, TUB, TUBB3, TUBB8, TULP4, TXK, TXLNG, TXNL4A, UBAC2,
UBASH3A, UBASH3B, UBE2E1, UBE2J2, UBE2N, UBE2QL1, UBE3A, UBQLN1, UFL1, UGT8, UHMK1, ULK2, UNC45B, UNC5B, UNC5C, UNC5CL, UPF2, UPF3B, UQCRQ, UROC1, USF1, USF3, USP24, USP31, USP46,
UTP11, UTP15, VAPA, VAX1, VPS13C, VPS53, VSTM4, VTI1A, WARS1, WARS2, WDR36, WDR7, WFDC13, WIF1, WIPI2, WLS, WNK3, WT1, XKRY, XKRYP7, XRN1, YAF2, YES1, YPEL2, YPEL3,
YWHAG, ZBED5, ZBTB24, ZBTB38, ZBTB44, ZC3H11A, ZC3H12B, ZC3H12C, ZC3H7B, ZC3HAV1, ZCCHC3, ZDHHC4, ZEB1, ZFHX3, ZFP42, ZHX3, ZMAT4, ZMPSTE24, ZNF148, ZNF17, ZNF20, ZNF236, ZNF248, ZNF275, ZNF296,
ZNF320, ZNF362, ZNF366, ZNF488, ZNF490, ZNF507, ZNF519, ZNF543, ZNF547, ZNF557, ZNF609, ZNF652, ZNF696, ZNF699, ZNF704, ZNF780A, ZNF805, ZNF829, ZSCAN26, ZXDB, ZXDC, ZZZ3

Set: hsa-miR-548ad
